positive regulation of axon regeneration
Danio rerio, Gene Ontology annotations

Any process that activates, maintains or increases the rate of axon regeneration.

Identifier: GO:0048680
Synonyms: up regulation of axon regeneration; up-regulation of axon regeneration; upregulation of axon regeneration
Parent terms: is a positive regulation of response to external stimulus; is a regulation of axon regeneration; is a positive regulation of neuron projection regeneration; is a positive regulation of response to wounding
Regulates: positively regulates axon regeneration
Aspect: biological process
Evidence codes: IBA biological aspect of ancestor; IMP mutant phenotype

Genes annotated directly (3):
- clcf1 (cardiotrophin like cytokine factor 1): acts upstream of or within, IMP PMID:24523552
- cntf (ciliary neurotrophic factor): involved in, IBA
- tncb (tenascin Cb): acts upstream of or within, IMP PMID:21443931
